# ERP2

Organism: Saccharomyces cerevisiae
Source: YeastEnrichr library PPI Hubs BioGRID 2018
Set type: interaction partners of the named gene

Genes (54):
AGP1, ARO1, ARR3, ARX1, ATG9, BFR1, CAN1, CPT1, CSG2, DET1, EMP24, ERG25, ERP1, ERP3, ERP4, ERP5, ERP6, ERV25, FKS1, GPI2, HAS1, HHF1, HMO1, HTA2, KAP123,
KAR2, MCH1, MCK1, NAB2, NIP7, OLE1, PHB2, PHO86, PMA1, PMT1, PMT2, POR1, PSG1, RPL10, RPL11B, RRP1, SCJ1, SED5, SRO9, SSB2, SSS1, STM1, TLG2, VMA16, WBP1,
YHR140W, YPC1, YPL264C, YRA1
